# DEGUELIN

Organism: Homo sapiens
Source: Probes & Drugs

Targets (11):
- CYP1A2 (cytochrome P450 family 1 subfamily A member 2): biochemical pActivity 4.8
- CYP2C19 (cytochrome P450 family 2 subfamily C member 19): biochemical pActivity 5.3
- CYP2D6 (cytochrome P450 family 2 subfamily D member 6 (gene/pseudogene)): biochemical pActivity 7.2
- CYP3A4 (cytochrome P450 family 3 subfamily A member 4): biochemical pActivity 4.8
- FFP: biochemical pActivity 4.15
- HSP90AA1 (heat shock protein 90 alpha family class A member 1): biochemical pActivity 5.79
- LEF: biochemical pActivity 4.7
- MAPT (microtubule associated protein tau): biochemical pActivity 4.5
- RORC (RAR related orphan receptor C): biochemical pActivity 6.25
- TP53 (tumor protein p53): biochemical pActivity 5.2
- TSHR (thyroid stimulating hormone receptor): biochemical pActivity 4.7
